GO0035085 cilium axoneme
Homo sapiens, miEAA, miRWalk GO mature

microRNAs (32):
hsa-let-7a-5p, hsa-miR-1-3p, hsa-miR-10a-5p, hsa-miR-122-5p, hsa-miR-1229-3p, hsa-miR-124-3p, hsa-miR-125b-5p, hsa-miR-132-3p, hsa-miR-141-3p, hsa-miR-148b-3p, hsa-miR-155-5p, hsa-miR-16-5p, hsa-miR-192-5p, hsa-miR-19b-1-5p, hsa-miR-200a-3p, hsa-miR-200b-3p, hsa-miR-200c-3p, hsa-miR-215-5p, hsa-miR-218-5p, hsa-miR-221-3p, hsa-miR-26b-5p, hsa-miR-29b-3p, hsa-miR-30a-5p, hsa-miR-331-3p, hsa-miR-335-5p,
hsa-miR-34a-5p, hsa-miR-34c-5p, hsa-miR-375-3p, hsa-miR-425-5p, hsa-miR-429, hsa-miR-92a-3p, hsa-miR-93-3p
